Organism: Xenopus laevis
Source: Gene Ontology annotations
Aspect: biological process
Evidence codes: IEA electronic annotation; ISS sequence or structural similarity

Genes annotated directly: acts upstream of or within, IEA (12):
rint1.L tmem115.L bnip1.L sec22b.L copz1.S cope.L sec22b.S arcn1.L copz1.L bnip1.S cope.S tmem115.S

Genes annotated directly: acts upstream of or within, ISS (4):
kdelr1.S kdelr1.L kdelr3.L kdelr2.L

GO term: retrograde vesicle-mediated transport, Golgi to endoplasmic reticulum
The directed movement of substances from the Golgi back to the endoplasmic reticulum, mediated by vesicles bearing specific protein coats such as COPI or COG.
Identifier: GO:0006890
Synonyms: cis-Golgi to rough endoplasmic reticulum transport; cis-Golgi to rough endoplasmic reticulum vesicle-mediated transport; cis-Golgi to rough ER transport; cis-Golgi to rough ER vesicle-mediated transport; retrograde (Golgi to ER) transport; retrograde transport, Golgi to endoplasmic reticulum
Parent terms: is a Golgi vesicle transport
